Gene list: TRRAP
Species: Homo sapiens
Database: Harmonizome dataset KEA Substrates of Kinases
Description: transformation/transcription domain-associated protein. This gene encodes a large multidomain protein of the phosphoinositide 3-kinase-related kinases (PIKK) family. The encoded protein is a common component of many histone acetyltransferase (HAT) complexes and plays a role in transcription and DNA repair by recruiting HAT complexes to chromatin. Deregulation of this gene may play a role in several types of cancer including glioblastoma multiforme. Alternatively spliced transcript variants encoding multiple isoforms have been observed for this gene. [provided by RefSeq, Sep 2011] (NCBI Entrez Gene Database, 8295)
Link: http://www.ncbi.nlm.nih.gov/gene/8295
Set type: kinase
Association: substrate-kinase associations from low-throughput or high-throughput phosphoproteomics data
Measurement: association by data aggregation

Genes (1):
- BRCA1 (BRCA1 DNA repair associated)
